Organism: Macaca mulatta
Source: Gene Ontology annotations
Aspect: cellular component
Further genes annotated only to more specific terms: 544
Evidence codes: IBA biological aspect of ancestor; IEA electronic annotation

Genes annotated directly (2):
- EVC2 (EvC ciliary complex subunit 2): part of, IBA; IEA
- EVC (EvC ciliary complex subunit 1): part of, IBA; IEA

Genes annotated directly: part of, IEA (12):
- AHNAK (AHNAK nucleoprotein)
- ANXA2 (annexin A2)
- BTLA (B and T lymphocyte associated)
- CD247 (CD247 molecule)
- CTNNA1 (catenin alpha 1)
- FCER1G (Fc epsilon receptor Ig)
- HJV (hemojuvelin BMP co-receptor)
- KCNJ11 (potassium inwardly rectifying channel subfamily J member 11)
- KCNJ8 (potassium inwardly rectifying channel subfamily J member 8)
- NEO1 (neogenin 1)
- RET (ret proto-oncogene)
- TNFRSF14 (TNF receptor superfamily member 14)

GO term: plasma membrane protein complex
Any protein complex that is part of the plasma membrane.
Identifier: GO:0098797
Parent terms: is a membrane protein complex; part of plasma membrane
Child terms with annotated genes: voltage-gated sodium channel complex (18); caveolar macromolecular signaling complex (1); membrane attack complex (7); heterotrimeric G-protein complex (35); sodium:potassium-exchanging ATPase complex (10); voltage-gated calcium channel complex (36); connexin complex (18); voltage-gated potassium channel complex (74); inward rectifying potassium channel (3); dystrophin-associated glycoprotein complex (17); dystroglycan complex (7); sarcoglycan complex (6); syntrophin complex (2); catenin complex (30); flotillin complex (9); glycine-gated chloride channel complex (3); AP-2 adaptor complex (9); clathrin coat of coated pit (15); transmembrane collagen trimer (2); death-inducing signaling complex (9); Fc receptor complex (2); plasma membrane proton-transporting V-type ATPase complex (1); inhibin-betaglycan-ActRII complex (3); subapical complex (5); alphav-beta3 integrin-PKCalpha complex (1); alphav-beta3 integrin-IGF-1-IGF1R complex (4); alphav-beta3 integrin-HMGB1 complex (2); MHC protein complex (24); NADPH oxidase complex (16); ATP-binding cassette (ABC) transporter complex (6); Shc-EGFR complex (1); Grb2-EGFR complex (1); gamma-secretase complex (7); alpha9-beta1 integrin-vascular cell adhesion molecule-1 complex (1); MPP7-DLG1-LIN7 complex (5); plasma membrane signaling receptor complex (192); amino acid transport complex (2); platelet-derived growth factor receptor-ligand complex (2); Wnt-Frizzled-LRP5/6 complex (3)
